Organism: Mus musculus
Source: RegNetwork

Targets (456):
4921536K21Rik, Abcf2, Abcg4, Acp2, Acrbp, Actr3b, Acvrl1, Adamts13, Adamtsl3, Adcy1, Adcy9, Adcyap1, Adgrb1, Adra2a, Aff4, Agap1, Agap2, AI118078, Aifm3, Aldoa, Aldoc, Alx4, Ank1, Ankrd52, Anxa8,
Ap1s1, Ap5s1, Apbb3, Apcdd1, Aph1a, Aplp1, Arap3, Arc, Arf6, Arhgap33os, Arhgef12, Arhgef28, Arrb2, Art5, Asic2, Asic4, Atg2a, Atg9a, Atp2b2, Atp6v0b, Atp6v0d1, Aym1, B4galt2, BC032203, Bcl11a,
Bean1, Bnip2, Bptf, Brat1, Cacnb3, Cadm3, Camk2g, Camk2n2, Camkv, Carmil3, Cask, Ccl19, Cd37, Cd3e, Cda, Cds2, Cenpb, Cenpt, Cep41, Chd5, Chga, Chpf, Chrdl1, Ciao2b, Clcn6,
Clcnka, Clec3b, Clip3, Clptm1, Cnih2, Cntfr, Cntn2, Col1a1, Col27a1, Col2a1, Cops7b, Copz2, Cpn1, Cpne2, Crtc1, Crtc2, Cry2, Cryba4, Csnk2a2, Ctdsp2, Cyc1, Cyp26b1, Cyp39a1, Dab2ip, Dag1,
Dagla, Dbndd2, Dctn2, Ddx39a, Ddx3x, Dennd6b, Dgka, Dhdds, Dhrs1, Diaph1, Diras2, Dlg5, Dnd1, Dnm1, Dohh, Dpf2, Drg1, Dscaml1, Ece1, Efnb1, Eif4a1, Eif4g1, Eif5a, Elmo1, Eme2,
Ephb3, Eri3, Espn, Esrra, Eva1c, Faim2, Fam219a, Fbn2, Fbxo41, Fbxo44, Fgd1, Flot2, Fmod, Folr1, Foxc2, Foxn3, Foxp2, Gast, Gba2, Gdi1, Gga1, Gipc3, Git1, Gnai2, Gpbp1l1,
Gpr137, Gpr162, Gprc5d, Gria1, Grina, Grk2, Hdgfl2, Hes7, Hic1, Hif3a, Hmbox1, Hoxa1, Hoxc6, Hoxc9, Hp1bp3, Hpn, Hspa12a, Hspb8, Hsph1, Hyou1, Igfbp5, Il17rd, Ino80e, Ip6k1, Iqsec2,
Irf2, Itga3, Itga7, Itgb4, Itsn1, Izumo4, Jade2, Jdp2, Kat7, Kcnc1, Kcnj10, Kcnj12, Kcnk3, Kctd20, Kctd21, Kdelr1, Kdm4a, Kdm6b, Kif21b, Kirrel1, Klc2, Kmt5c, Krabd3, Krt71, Large2,
Larp1, Lce1m, Ldb1, Lingo1, Loxl3, Lrch4, Lrrc15, Lrrc41, Lrrc51, Lsamp, Lsm3, Ltf, Ly6h, Lypd5, Mad2l2, Map3k2, Map6, Mapk8ip1, Marchf10, Max, Maz, Mcrip2, Mdga1, Mea1, Med13l,
Memo1, Mfng, Mlec, Mll2, Mmp24, Mobp, Morn4, Mov10, Mpg, Mras, Msi1, Mybl2, Myl12a, Mylk2, Myo1c, Myod1, Myrip, Naa60, Nanos2, Ncdn, Ncor1, Ncstn, Ndel1, Ndrg2, Nectin1,
Nefl, Neu2, Neurod2, Nfatc4, Nfic, Nfix, Nfkb2, Nfkbib, Nfya, Nhsl1, Nnat, Nploc4, Nprl3, Nptx1, Nptxr, Nr1h2, Nrip2, Nrp2, Ntn1, Numbl, Nxf1, Oas3, Onecut2, Otud7b, P4htm,
Pacs1, Pak4, Palm, Parp6, Pcif1, Pcp2, Pdlim7, Pfkfb4, Pgghg, Phf1, Phf8, Phka1, Phkg2, Phldb1, Pkdcc, Pknox2, Plagl2, Plekhh3, Plekhm3, Popdc1, Pou2f2, Ppfia3, Ppox, Ppp2r5b, Ppp2r5e,
Ppp4r1, Ppt2, Praf2, Prcc, Prdm16, Prpf40b, Prr14l, Prrc1, Prrg3, Prx, Ptbp1, Ptk2, Ptpa, Ptpn1, Ptprf, Pum1, Rab25, Rab4b, Rad23a, Rapgef1, Rara, Rasgef1c, Reep2, Rex1bd, Rgl2,
Rgp1, Ring1, Riok1, Rnasek, Rnf38, Rpa2, Rpgrip1, Rps6ka4, Rundc3a, Rxra, Sack1g, Samd4b, Sbf1, Sbno2, Scaf1, Scamp5, Scg3, Scn8a, Scrt1, Sdc3, Sec31a, Sema4g, Sema6b, Senp7, Septin5,
Sertad2, Setdb1, Sez6, Sgip1, Sh2b1, Sh2b2, Sipa1l3, Slc12a4, Slc12a5, Slc25a11, Slc29a1, Slc36a1, Slc5a2, Smim41, Snd1, Snn, Snrnp27, Snta1, Son, Sos1, Sox10, Sp4, Spns2, Spop, Spry4,
Srf, Srrm2, Srrm3, St8sia2, Stat3, Stat6, Stc1, Stoml2, Stra6, Strbp, Stxbp1, Supt6, Syne2, Szrd1, Tab2, Tacc1, Tafa3, Tanc2, Tbc1d1, Tbc1d13, Tbl1xr1, Tceanc2, Tcf15, Tcf7, Tex264,
Tfap4, Tgfbr3, Thoc3, Thop1, Tie1, Timm50, Tlcd1, Tln1, Tmc2, Tmem145, Tmem150a, Tmem181a, Tnf, Tnrc6b, Tob2, Tor2a, Tppp3, Trim44, Trim8, Trp53, Trpc7, Tspan18, Tspan7, Tssk4, Ttyh3,
Tusc2, Twf2, Tyro3, Ubap1, Ubfd1, Uck2, Ucp2, Unc5a, Usf2, Usp24, Usp5, Vac14, Vamp1, Vgf, Vps37d, Vsir, Vstm2l, Vtn, Vwa3b, Wdtc1, Zbtb37, Zbtb4, Zbtb7a, Zdhhc18, Zer1,
Zfp219, Zfp385a, Zfp592, Zmiz2, Zmynd8, Znrf1

Regulator: mmu-miR-762 (microRNA 762)
